Organism: Sus scrofa
Source: Gene Ontology annotations
Aspect: molecular function
Evidence codes: IEA electronic annotation

Genes annotated directly (3):
- DICER1 (dicer 1, ribonuclease III): contributes to, IEA
- RAN (RAN, member RAS oncogene family): contributes to, IEA
- TARBP2 (TARBP2 subunit of RISC loading complex): contributes to, IEA | enables, IEA

Genes annotated directly: enables, IEA (4):
- BCDIN3D (BCDIN3 domain containing RNA methyltransferase)
- PRKRA (protein activator of interferon induced protein kinase EIF2AK2)
- TRUB1 (TruB pseudouridine synthase family member 1)
- XPO5 (exportin 5)

GO term: pre-miRNA binding
Binding to a precursor microRNA (pre-miRNA) transcript, a stem-loop-containing precursor of microRNA.
Identifier: GO:0070883
Synonyms: pre-microRNA binding; precursor microRNA binding
Parent terms: is a RNA binding
